coronin-1A deficiency
Caenorhabditis elegans, Alliance of Genome Resources disease annotations

A severe combined immunodeficiency that is an actin regulator when mutated results in SCID through inhibition of thymic egress of mature thymocytes into peripheral lymphoid organs.

Identifier: DOID:0060019
Synonyms: CORO1A-RELATED CONDITION; IMD8; immunodeficiency 8; immunodeficiency-8 with lymphoproliferation; SEVERE COMBINED IMMUNODEFICIENCY DUE TO CORO1A DEFICIENCY
Parent terms: is a severe combined immunodeficiency
Evidence codes: IEA electronic annotation

Associated genes (1):
- cor-1 (Coronin-like protein cor-1): implicated via orthology, IEA based on CORO1A (Hsa)
